Gene list: Guttate psoriasis
Species: Homo sapiens
Database: Enrichr library Rare Diseases GeneRIF ARCHS4 Predictions
Set type: genes associated with a disease
Resource: https://www.ncbi.nlm.nih.gov/gene/about-generif

Genes (200):
PTPN6, HRH2, TYMP, PLCB2, CORO1A, MOB3A, STXBP2, SIGLEC9, OGFR, PTK2B, PSTPIP1, EHD1, ARHGAP4, TNFRSF10C, FCGRT, SLC15A3, MYO1G, SELPLG, ATG16L2, HLA-DRB1, CTSS, LRCH4, RAC2, LCP1, NCF1,
LCP2, PILRA, PARVG, EFHD2, NINJ1, LRRC25, CD37, LYN, TAP1, TLR2, PIK3CD, RASGRP4, ITGAX, PTAFR, EVI2B, AOAH, GMIP, ITGAM, RPS6KA1, OSCAR, VASP, ARAP1, RIN3, NCF2, NFKB2,
CEACAM3, LFNG, GPSM3, GNAI2, RHOG, AQP9, MPEG1, DOK3, HLA-B, ARHGEF1, GBP2, SIGLEC14, SBNO2, MYO9B, SH3BP1, BCL3, HK3, COTL1, LILRB2, EHBP1L1, MAN2B1, MYD88, NFAM1, SHKBP1, CD300LB,
PLBD1, PTPRE, ALOX5, TBXAS1, MGAT1, TYROBP, CSK, VSIR, TGFB1, IRF5, AKNA, CFP, RNF166, TCIRG1, C5AR1, ZDHHC18, LAPTM5, RASSF5, NCKAP1L, AP5B1, CSF2RB, WIPF1, RASAL3, SECTM1, ADA2,
CYTH1, SIRPB2, GRK2, CCDC88B, JAK3, PPM1M, HCLS1, IRF9, GRN, LILRA6, LILRB3, FGD3, PRKCD, MMP25, TNIP1, ARHGAP25, STAT6, LILRA1, VAV1, CYTH4, ABCA7, DPEP2, CXCR2, ARHGAP30, CD4,
SUN2, APOBR, CYBB, P2RY13, FCGR3A, ICAM3, STK40, PIK3R5, SMAP2, UNC93B1, ADGRE5, CXCR1, MYO1F, NLRC5, RELB, CYBA, SIPA1, LSP1, R3HDM4, LILRA2, TNFAIP2, PLEKHO2, FPR1, TLR8, THEMIS2,
SIRPB1, HLA-E, CD53, SPI1, APBB1IP, HLA-A, STX11, NCF1C, TYK2, FMNL1, TNFRSF1B, ARRB2, CDC42SE1, PLEKHO1, RELT, SAMHD1, SLC12A9, WAS, ABTB1, IL6R, ADGRG3, NADK, ARHGAP45, TNFRSF14, NBEAL2,
PPP1R18, LITAF, NCF4, TFEB, ELF4, IL17RA, TRAPPC14, LGALS9, GLIPR2, KLF13, ARHGAP27, ARHGAP9, FGR, PARP10, IRF1, RGS14, NCF1B, CORO7, MX2, IL10RA, SIGLEC5, ADAM8, HCK, CCR1, GRK6
